pharyngeal arch artery hypoplasia
Mus musculus, Mouse Genome Informatics, Mammalian Phenotype annotations of single-gene genotypes

decrease in the number of normal cells in normal arrangement in the pharyngeal arch artery, typically resulting in decreased size

Identifier: MP:0012492
Synonyms: aortic arches hypoplasia; branchial arch artery hypoplasia; PAA hypoplasia
Parent terms: is a abnormal pharyngeal arch artery morphology
Child terms with annotated genes: third pharyngeal arch artery hypoplasia (2); fourth pharyngeal arch artery hypoplasia (2)

Genes whose perturbation gives this phenotype (3):
- Hif1a (hypoxia inducible factor 1, alpha subunit): Hif1a<tm1Jhu>/Hif1a<tm1Jhu> PMID:9436976
- Nkx2-5 (NK2 homeobox 5): Nkx2-5<tm1Siz>/Nkx2-5<tm1Siz> PMID:10021345
- Foxo1 (forkhead box O1): Foxo1<tm1Tf>/Foxo1<tm1Tf> PMID:15184386

Further genes annotated to more specific terms (3):
Fgf8, Pax9, Tbx1
